Organism: Danio rerio
Source: ZFIN single-gene phenotypes, by affected structure or process
Aspect: zebrafish anatomy

Genes whose perturbation gives this phenotype (2):
- amh (anti-Mullerian hormone): (increased amount) amh<ihb398/ihb398> (AB) ZDB-PUB-170913-7; (increased amount) amh<ihb397/ihb397> (AB) ZDB-PUB-170913-7
- tdrd12 (tudor domain containing 12): (absent) tdrd12<ihb223/ihb223> ZDB-PUB-170608-4

Phenotype: oogonia
An undifferentiated germ cell that proliferates rapidly and gives rise to oocytes. In zebrafish oogonia are round cells, with centrally located nucleoli, which are strongly basophilic. Oogonia in larva zebrafish fish are often found in clusters of two or four cells, corresponding to the second, or third oogonial divisions, presumably arising from mitotic divisions of primordial germ cells.
Identifier: ZFA:0005878
Parent terms: is a anatomical entity; is a germ line cell; part of gonad
